Organism: Bos taurus
Source: Gene Ontology annotations
Aspect: cellular component
Evidence codes: IBA biological aspect of ancestor; IEA electronic annotation

Genes annotated directly (3):
- RBPJ (recombination signal binding protein for immunoglobulin kappa J region): part of, IBA
- NOTCH1 (notch receptor 1): part of, IEA
- MAML1 (mastermind like transcriptional coactivator 1): part of, IEA

GO term: MAML1-RBP-Jkappa- ICN1 complex
A protein complex that consists of the intracellular domain of Notch1 (ICN1), the DNA-binding transcription factor RBP-Jkappa, and the transcriptional coactivator Mastermind-like-1 (MAML1); the complex is involved in transcriptional activation in response to Notch-mediated signaling.
Identifier: GO:0002193
Synonyms: MAML1-CSL-ICN1; MAML1-CSL-Notch1 complex; MAML1-RBP-Jkappa-Notch1 complex
Parent terms: is a protein-containing complex
